# Synthesis of PG

Organism: Rattus norvegicus
Source: Reactome, Enrichment Map gene sets
Note: members projected from human orthologs

Genes (1):
- Cds2 (CDP-diacylglycerol synthase 2)

Identifier: R-RNO-1483148.1
